Gene group: Choline/carnitine acyltransferase family
Species: Homo sapiens
Database: HGNC gene groups
Description: References: PMID:29730527.
Identifier: HGNC group 3696
Child terms with annotated genes: Carnitine acyltransferases (6)

Members (1):
- CHAT (choline O-acetyltransferase)

Further genes annotated to more specific terms (6):
- CPT2 (carnitine palmitoyltransferase 2)
- CROT (carnitine O-octanoyltransferase)
- CPT1A (carnitine palmitoyltransferase 1A)
- CRAT (carnitine O-acetyltransferase)
- CPT1C (carnitine palmitoyltransferase 1C)
- CPT1B (carnitine palmitoyltransferase 1B)
